Organism: Rattus norvegicus
Source: Gene Ontology annotations
Aspect: molecular function
Evidence codes: IBA biological aspect of ancestor; IEA electronic annotation; ISO sequence orthology; ISS sequence or structural similarity

Genes annotated directly (1):
- Agmat (agmatinase): enables, IEA; ISS; IBA; ISO

GO term: guanidinobutyrase activity
Catalysis of the reaction: 4-guanidinobutanoate + H2O = 4-aminobutanoate + urea.
Identifier: GO:0047971
Parent terms: is a hydrolase activity, acting on carbon-nitrogen (but not peptide) bonds, in linear amidines
